Organism: Mus musculus
Source: Alliance of Genome Resources curated wild-type expression (part 2 of 2)
Aspect: anatomical structure

Genes expressed here, continued:
- Slc1a2: (TS25, RNA in situ) PMID:8601800; (TS26, RNA in situ) PMID:8601800
- Nmral1: (TS23, RNA in situ) PMID:21267068
- F3: (TS23, RNA in situ) PMID:21267068; (TS21, immunohistochemistry) PMID:8686734
- Hadh: (TS23, RNA in situ) PMID:21267068
- Phf5a: (TS23, RNA in situ) PMID:21267068
- Glcci1: (TS23, RNA in situ) PMID:21267068
- Rasa3: (TS23, RNA in situ) PMID:21267068
- Ppp4c: (TS23, RNA in situ) PMID:21267068
- Ier5l: (TS23, RNA in situ) PMID:21267068
- Lmnb1: (TS23, RNA in situ) PMID:21267068
- Pask: (TS23, RNA in situ) PMID:21267068
- Neurog3: (TS23, RNA in situ) PMID:21267068
- Eps15: (TS23, RNA in situ) PMID:21267068; (TS22, RNA in situ) PMID:7566980
- Acot1 (acyl-CoA thioesterase 1): (TS23, RNA in situ) PMID:21267068
- 4931406H21Rik: (TS23, RNA in situ) PMID:21267068
- Lgr5: (TS20, immunohistochemistry) PMID:30146491; (TS18, immunohistochemistry) PMID:30146491
- Man2b2: (TS23, RNA in situ) PMID:21267068
- Pip4k2b: (TS23, RNA in situ) PMID:21267068
- Pafah1b1 (platelet-activating factor acetylhydrolase, isoform 1b, subunit 1): (TS22, RNA in situ) PMID:22522921
- Smndc1: (TS23, RNA in situ) PMID:21267068
- Chst15: (TS23, RNA in situ) PMID:21267068
- Iqcg: (TS23, RNA in situ) PMID:21267068
- Rassf2: (TS23, RNA in situ) PMID:21267068
- P2rx4: (TS23, RNA in situ) PMID:21267068
- Nup37 (nucleoporin 37): (TS23, RNA in situ) PMID:21267068
- Atad2: (TS23, RNA in situ) PMID:21267068
- Pacrg (PARK2 co-regulated): (TS23, RNA in situ) PMID:21267068
- Vill: (TS23, RNA in situ) PMID:21267068
- Spata13: (TS23, RNA in situ) PMID:21267068
- Pola2: (TS23, RNA in situ) PMID:21267068
- Pbk: (TS23, RNA in situ) PMID:21267068
- Timp4: (TS23, RNA in situ) PMID:21267068
- Crebzf: (TS23, RNA in situ) PMID:21267068
- Cdk4: (TS23, RNA in situ) PMID:21267068
- Metrnl: (TS23, RNA in situ) PMID:21267068
- Ninj1: (TS23, RNA in situ) PMID:21267068
- Trps1: (TS23, RNA in situ) PMID:21267068
- Il12rb2: (TS23, RNA in situ) PMID:21267068
- Tppp3: (TS23, RNA in situ) PMID:21267068
- Shisa3: (TS23, RNA in situ) PMID:21267068
- Greb1l: (TS23, RNA in situ) PMID:21267068
- Gpd1: (TS23, RNA in situ) PMID:21267068
- Nckap5: (TS23, RNA in situ) PMID:21267068
- Timm23: (TS23, RNA in situ) PMID:21267068
- Ska2: (TS23, RNA in situ) PMID:21267068
- Gtf3c2: (TS23, RNA in situ) PMID:21267068
- Bmpr1b (bone morphogenetic protein receptor, type 1B): (TS20, RNA in situ) PMID:7750489
- Gramd1c: (TS23, RNA in situ) PMID:21267068
- Dpyd: (TS23, RNA in situ) PMID:21267068
- Erbb2: (TS23, RNA in situ) PMID:21267068
- Ddc: (TS21, RNA in situ) PMID:17592014
- Psat1: (TS23, RNA in situ) PMID:21267068
- P4ha3: (TS23, RNA in situ) PMID:21267068
- Igdcc4 (immunoglobulin superfamily, DCC subclass, member 4): (TS23, RNA in situ) PMID:21267068
- Ccn2 (cellular communication network factor 2): (TS23, RNA in situ) PMID:21267068
- Ckm: (TS23, RNA in situ) PMID:21267068
- Prox1: (TS23, RNA in situ) PMID:21267068
- Lig1 (ligase I, DNA, ATP-dependent): (TS23, RNA in situ) PMID:21267068
- Dmrta2: (TS20, RNA in situ) PMID:21576465; (TS21, RNA in situ) PMID:41630050
- Gpt2: (TS23, RNA in situ) PMID:21267068
- Ttll3: (TS23, RNA in situ) PMID:21267068
- Incenp: (TS23, RNA in situ) PMID:21267068
- Ppp1r9a: (TS23, RNA in situ) PMID:21267068
- Frs2: (TS22, RNA in situ) PMID:15094036
- Mir31: (TS22, RNA in situ) PMID:29380422
- Aagab: (TS23, RNA in situ) PMID:21267068
- Trim24: (TS23, RNA in situ) PMID:21267068
- Nr2e1: (TS23, RNA in situ) PMID:21267068
- Rad54l: (TS23, RNA in situ) PMID:21267068
- Tmem209: (TS23, RNA in situ) PMID:21267068
- Atxn7: (TS23, RNA in situ) PMID:21267068
- Svet1: (TS22, RNA in situ) PMID:11493521; (TS21, RNA in situ) PMID:11493521
- Plekha7: (TS23, RNA in situ) PMID:21267068
- Armc2: (TS23, RNA in situ) PMID:21267068
- Dtx4: (TS23, RNA in situ) PMID:21267068
- Nr4a2 (nuclear receptor subfamily 4, group A, member 2): (TS17, immunohistochemistry) PMID:36041430
- Rai14: (TS23, RNA in situ) PMID:21267068
- Cpt1a: (TS23, RNA in situ) PMID:21267068
- Ecrg4: (TS23, RNA in situ) PMID:21267068
- Fbxo32: (TS23, RNA in situ) PMID:21267068
- Mmd2: (TS23, RNA in situ) PMID:21267068
- Casp8ap2: (TS23, RNA in situ) PMID:21267068
- Fgfr2: (TS17, RNA in situ) PMID:1315677
- Pdcd7: (TS23, RNA in situ) PMID:21267068
- Cldn19: (TS23, RNA in situ) PMID:21267068
- Frs3: (TS19, RNA in situ) PMID:11335123
- Sf3b5: (TS23, RNA in situ) PMID:21267068
- Fzd2: (TS20, RNA in situ) PMID:17582687; (TS17, RNA in situ) PMID:17582687
- Amd2: (TS23, RNA in situ) PMID:21267068
- Gatd3a: (TS23, RNA in situ) PMID:21267068
- Tox3: (TS23, RNA in situ) PMID:21267068
- Klf16: (TS20, RNA in situ) PMID:11744383; (TS22, RNA in situ) PMID:11744383
- Fxn (frataxin): (TS20, RNA in situ) PMID:9241270
- Ppil1 (peptidylprolyl isomerase (cyclophilin)-like 1): (TS23, RNA in situ) PMID:21267068
- Fzd7: (TS20, RNA in situ) PMID:17582687; (TS17, RNA in situ) PMID:17582687; 1 more
- Hmga1b: (TS23, RNA in situ) PMID:21267068
- Prex1: (TS23, RNA in situ) PMID:21267068
- Ptp4a1: (TS22, RNA in situ) PMID:23106268
- Sox3: (TS23, RNA in situ) PMID:21267068; (TS21, RNA in situ) PMID:8625802
- Mycl: (TS23, RNA in situ) PMID:21267068
- Gsap: (TS23, RNA in situ) PMID:21267068
- Ntn1: (TS20, RNA in situ) PMID:34169076; (TS21, immunohistochemistry) PMID:34169076; 2 more
- Plekha2: (TS23, RNA in situ) PMID:21267068
- Arhgef4 (Rho guanine nucleotide exchange factor 4): (TS23, RNA in situ) PMID:21267068
- Cdca2: (TS23, RNA in situ) PMID:21267068
- Pold1: (TS23, RNA in situ) PMID:21267068
- Aatf: (TS23, RNA in situ) PMID:21267068
- Mmp17 (matrix metallopeptidase 17): (TS23, RNA in situ) PMID:21267068
- Sass6: (TS23, RNA in situ) PMID:21267068
- Rarg: (TS20, immunohistochemistry) PMID:8174226
- Slc27a1: (TS23, RNA in situ) PMID:21267068
- H1f6: (TS23, RNA in situ) PMID:21267068
- Qki: (TS23, RNA in situ) PMID:21267068
- Neurog2: (TS23, RNA in situ) PMID:21267068; (TS20, RNA in situ) PMID:19618476
- Ltbp3: (TS23, RNA in situ) PMID:21267068
- Cd81: (TS23, RNA in situ) PMID:21267068
- Galnt12 (polypeptide N-acetylgalactosaminyltransferase 12): (TS23, RNA in situ) PMID:21267068
- Klf15: (TS23, RNA in situ) PMID:21267068
- Lipg: (TS23, RNA in situ) PMID:21267068
- Ppt1: (TS23, RNA in situ) PMID:21267068
- Ide: (TS23, RNA in situ) PMID:21267068
- Lrp1: (TS23, RNA in situ) PMID:21267068
- Sem1: (TS23, RNA in situ) PMID:21267068
- Klhl35: (TS23, RNA in situ) PMID:21267068
- Dipk1c: (TS23, RNA in situ) PMID:21267068
- Gnl3: (TS23, RNA in situ) PMID:21267068
- Fam181b: (TS22, RNA in situ) PMID:26407640
- Eny2: (TS23, RNA in situ) PMID:21267068
- Tmem64: (TS23, RNA in situ) PMID:21267068
- Emilin3: (TS19, RNA in situ) PMID:22334695
- Coq8b: (TS23, RNA in situ) PMID:21267068
- Gng12: (TS23, RNA in situ) PMID:21267068
- Cse1l: (TS23, RNA in situ) PMID:21267068
- Sox9: (TS23, RNA in situ) PMID:21267068; (TS17, RNA in situ) PMID:9119111; 1 more
- Dhrs3: (TS23, RNA in situ) PMID:21267068
- Rcn2: (TS23, RNA in situ) PMID:21267068
- Ackr3: (TS23, RNA in situ) PMID:21267068
- Lrrn1: (TS23, RNA in situ) PMID:21267068; (TS17, RNA in situ) PMID:18848646
- Hes3: (TS20, RNA in situ) PMID:9152013
- BC024139: (TS23, RNA in situ) PMID:21267068
- Pcx: (TS23, RNA in situ) PMID:21267068
- Adamts16: (TS23, RNA in situ) PMID:21267068
- Tal2: (TS19, RNA in situ) PMID:37298722; (TS23, RNA in situ) PMID:21267068
- Slc25a39: (TS23, RNA in situ) PMID:21267068
- Pgam2: (TS23, RNA in situ) PMID:21267068
- Cenph: (TS23, RNA in situ) PMID:21267068
- Qsox1: (TS23, RNA in situ) PMID:21267068
- Lims1: (TS23, RNA in situ) PMID:21267068
- Fat3: (TS23, RNA in situ) PMID:21267068
- Tacc3: (TS23, RNA in situ) PMID:21267068
- Chst2: (TS23, RNA in situ) PMID:21267068
- Acaca (acetyl-Coenzyme A carboxylase alpha): (TS23, RNA in situ) PMID:21267068
- Prim2: (TS23, RNA in situ) PMID:21267068
- Duxbl1: (TS23, RNA in situ) PMID:21267068
- Mir17: (TS23, RNA in situ) PMID:21267068
- Scrt2 (scratch family zinc finger 2): (TS20, RNA in situ) PMID:16773660
- Specc1: (TS23, RNA in situ) PMID:21267068
- Dach1: (TS23, RNA in situ) PMID:21267068
- Cbfa2t2: (TS23, RNA in situ) PMID:21267068
- Orc6: (TS23, RNA in situ) PMID:21267068
- Osbpl3: (TS23, RNA in situ) PMID:21267068
- Sgo2a: (TS23, RNA in situ) PMID:21267068
- Nes: (TS23, RNA in situ) PMID:21267068; (TS22, immunohistochemistry) PMID:17604699
- Shq1: (TS23, RNA in situ) PMID:21267068
- Vit: (TS23, RNA in situ) PMID:21267068
- Fbxo5: (TS23, RNA in situ) PMID:21267068
- Rfx4: (TS23, RNA in situ) PMID:21267068
- S100a16 (S100 calcium binding protein A16): (TS23, RNA in situ) PMID:21267068
- Rad1: (TS23, RNA in situ) PMID:21267068
- Slc14a2 (solute carrier family 14 (urea transporter), member 2): (TS23, RNA in situ) PMID:21267068
- Syncrip: (TS23, RNA in situ) PMID:21267068
- Pkmyt1: (TS23, RNA in situ) PMID:21267068
- Prdm12: (TS23, RNA in situ) PMID:21267068
- Zgrf1: (TS23, RNA in situ) PMID:21267068
- Gstm5: (TS23, RNA in situ) PMID:21267068
- Tubg1: (TS19, immunohistochemistry) PMID:16798874
- Kcnk2: (TS23, RNA in situ) PMID:21267068
- Abce1: (TS23, RNA in situ) PMID:21267068
- Shh: (TS23, RNA in situ) PMID:21267068
- Tex30 (testis expressed 30): (TS23, RNA in situ) PMID:21267068
- Ankrd6: (TS23, RNA in situ) PMID:12203740
- Kbtbd4: (TS23, RNA in situ) PMID:21267068
- Ppat: (TS23, RNA in situ) PMID:21267068
- Fignl1: (TS23, RNA in situ) PMID:21267068
- Lmx1a: (TS20, RNA in situ) PMID:20062813; (TS21, RNA in situ) PMID:20062813; 1 more
- C1qbp: (TS23, RNA in situ) PMID:21267068
- Mcm3: (TS23, RNA in situ) PMID:21267068
- E2f7: (TS23, RNA in situ) PMID:21267068
- Neurl1a: (TS20, RNA in situ) PMID:11997106
- Col4a5: (TS23, RNA in situ) PMID:21267068
- 1700009N14Rik: (TS23, RNA in situ) PMID:21267068
- Rgcc: (TS23, RNA in situ) PMID:21267068
- Ednrb: (TS23, RNA in situ) PMID:21267068
- Cdc42ep4: (TS23, RNA in situ) PMID:21267068
- Ascl1: (TS19, RNA in situ) PMID:37298722; (TS19, RNA in situ) PMID:8217843; 2 more
- Fam110d: (TS23, RNA in situ) PMID:21267068
- Amd1: (TS23, RNA in situ) PMID:21267068
- Uhrf1: (TS23, RNA in situ) PMID:21267068
- Fzd3: (TS17, RNA in situ) PMID:17582687; (TS25, RNA in situ) PMID:16487141; 1 more
- Fgr: (TS20, immunohistochemistry)
- Hmga1: (TS23, RNA in situ) PMID:21267068
- Cst3: (TS23, RNA in situ) PMID:21267068
- Rps27l: (TS23, RNA in situ) PMID:21267068
- Dsc2 (desmocollin 2): (TS23, RNA in situ) PMID:21267068
- Pnrc2: (TS23, RNA in situ) PMID:21267068
- Tle2: (TS23, RNA in situ) PMID:21267068; (TS20, immunohistochemistry) PMID:9874198
- Cachd1: (TS23, RNA in situ) PMID:21267068
- Ube2t: (TS23, RNA in situ) PMID:21267068
- Slc25a13 (solute carrier family 25 (mitochondrial carrier, adenine nucleotide translocator), member 13): (TS23, RNA in situ) PMID:21267068
- Copb2: (TS23, RNA in situ) PMID:21267068
- Hs3st3a1 (heparan sulfate (glucosamine) 3-O-sulfotransferase 3A1): (TS23, RNA in situ) PMID:21267068
- Bcar3: (TS23, RNA in situ) PMID:21267068
- Cchcr1 (coiled-coil alpha-helical rod protein 1): (TS23, RNA in situ) PMID:21267068
- Brca1: (TS23, RNA in situ) PMID:21267068
- Inka2: (TS23, RNA in situ) PMID:21267068
- Tubgcp4 (tubulin, gamma complex component 4): (TS23, RNA in situ) PMID:21267068
- Tfap2e: (TS23, RNA in situ) PMID:21267068
- Hsd3b8: (TS23, RNA in situ) PMID:21267068
- Odad1: (TS23, RNA in situ) PMID:21267068
- Suclg2: (TS23, RNA in situ) PMID:21267068
- Tinf2: (TS23, RNA in situ) PMID:21267068
- H2ac19: (TS23, RNA in situ) PMID:21267068
- Ncaph: (TS23, RNA in situ) PMID:21267068
- Ckap2: (TS23, RNA in situ) PMID:21267068
- Psme3: (TS23, RNA in situ) PMID:21267068
- Mlc1: (TS23, RNA in situ) PMID:21267068
- Cdh6: (TS20, RNA in situ) PMID:9126293
- Myf5: (TS19, knock-in reporter) PMID:10603349
- Actl6a: (TS23, RNA in situ) PMID:21267068
- Rmst: (TS20, RNA in situ) PMID:20062813; (TS17, RNA in situ) PMID:20062813; 2 more
- Sall3: (TS23, RNA in situ) PMID:21267068; (TS19, RNA in situ) PMID:37298722
- Thoc7: (TS23, RNA in situ) PMID:21267068
- Kcne5: (TS23, RNA in situ) PMID:21267068
- Strap: (TS23, RNA in situ) PMID:21267068
- Lhfpl6: (TS23, RNA in situ) PMID:21267068
- Fzd10: (TS20, RNA in situ) PMID:17582687
- Hsd3b9: (TS23, RNA in situ) PMID:21267068
- Kif1b: (TS23, RNA in situ) PMID:21267068
- Echs1: (TS23, RNA in situ) PMID:21267068
- Tmem132c: (TS23, RNA in situ) PMID:21267068
- Atp6v1b1: (TS23, RNA in situ) PMID:21267068
- Fkbp1a: (TS23, RNA in situ) PMID:21267068
- Mgst1: (TS23, RNA in situ) PMID:21267068
- Brca2: (TS23, RNA in situ) PMID:21267068; (TS19, RNA in situ) PMID:11207365
- Nt5dc2: (TS23, RNA in situ) PMID:21267068
- Rad51 (RAD51 recombinase): (TS23, RNA in situ) PMID:21267068
- Aldh1l1: (TS23, RNA in situ) PMID:21267068
- Trmt2a: (TS23, RNA in situ) PMID:21267068
- Hopx: (TS23, RNA in situ) PMID:21267068
- Hkdc1: (TS23, RNA in situ) PMID:21267068
- Shroom3: (TS23, RNA in situ) PMID:21267068
- Phf19: (TS23, RNA in situ) PMID:21267068
- Mir16-2: (TS23, RNA in situ) PMID:21267068
- Mtap: (TS23, RNA in situ) PMID:21267068
- Smoc1: (TS23, RNA in situ) PMID:21267068
- Usp9x: (TS20, RNA in situ) PMID:9178254
- Lin7c: (TS22, RNA in situ) PMID:23106268
- Pdpn: (TS23, RNA in situ) PMID:21267068
- Psma3: (TS23, RNA in situ) PMID:21267068
- Rorb: (TS21, knock-in reporter) PMID:31332038
- Ssbp1: (TS23, RNA in situ) PMID:21267068
- Slc7a3: (TS23, RNA in situ) PMID:21267068
- Ralgapa2: (TS23, RNA in situ) PMID:21267068
- Rpl35a: (TS23, RNA in situ) PMID:21267068
- Cntrl: (TS23, RNA in situ) PMID:21267068
- Abhd4: (TS23, RNA in situ) PMID:21267068
- Pds5a: (TS23, RNA in situ) PMID:21267068
- Heg1: (TS23, RNA in situ) PMID:21267068
- Dnmt3b: (TS23, RNA in situ) PMID:21267068
- Pfas: (TS23, RNA in situ) PMID:21267068
- Iars1: (TS23, RNA in situ) PMID:21267068
- Mxd3: (TS23, RNA in situ) PMID:21267068
- Alcam: (TS23, RNA in situ) PMID:21267068
- Kcna5: (TS23, RNA in situ) PMID:21267068
- Gpm6b: (TS23, RNA in situ) PMID:21267068
- Id3: (TS22, RNA in situ) PMID:8989524
- Tgif2: (TS23, RNA in situ) PMID:21267068
- Tpr: (TS23, RNA in situ) PMID:21267068
- Wnt1 (WNT family member 1): (TS19, RNA in situ) PMID:37298722
- Ephb1: (TS23, RNA in situ) PMID:21267068
- Exo1: (TS23, RNA in situ) PMID:21267068
- Slc39a1: (TS23, RNA in situ) PMID:21267068
- Wee1: (TS23, RNA in situ) PMID:21267068
- Dbf4: (TS23, RNA in situ) PMID:21267068
- Hmg20b (high mobility group 20B): (TS19, RNA in situ) PMID:11207365
- Rasgef1b: (TS23, RNA in situ) PMID:21267068
- Agfg2: (TS23, RNA in situ) PMID:21267068
- Nhlh2 (nescient helix loop helix 2): (TS23, RNA in situ) PMID:21267068
- Otx2: (TS23, RNA in situ) PMID:37298722; (TS23, RNA in situ) PMID:21267068
- Mcm2: (TS23, RNA in situ) PMID:21267068
- Ext1: (TS23, RNA in situ) PMID:21267068
- Pawr: (TS23, RNA in situ) PMID:21267068
- Serpine2: (TS23, RNA in situ) PMID:21267068
- Exosc7: (TS23, RNA in situ) PMID:21267068
- Asf1b: (TS23, RNA in situ) PMID:21267068
- Rrm1: (TS23, RNA in situ) PMID:21267068
- Hes6: (TS23, RNA in situ) PMID:21267068
- Serpinb1b: (TS23, RNA in situ) PMID:21267068
- Rpa2: (TS23, RNA in situ) PMID:21267068
- Cd164: (TS23, RNA in situ) PMID:21267068
- Dbx1: (TS23, RNA in situ) PMID:21267068
- Tspan11: (TS23, RNA in situ) PMID:21267068
- Shcbp1: (TS23, RNA in situ) PMID:21267068
- Slc44a1: (TS23, RNA in situ) PMID:21267068
- Taf6: (TS23, RNA in situ) PMID:21267068
- Neurod4 (neurogenic differentiation 4): (TS23, RNA in situ) PMID:21267068
- Dvl3: (TS25, RNA in situ) PMID:16487141
- Myo10: (TS23, RNA in situ) PMID:21267068
- Pias3: (TS23, RNA in situ) PMID:21267068
- Polr2h: (TS23, RNA in situ) PMID:21267068
- Prnp (prion protein): (TS21, RNA in situ) PMID:1353438
- Pla2g5: (TS23, RNA in situ) PMID:21267068
- Reg4: (TS23, RNA in situ) PMID:21267068
- Fbxl17: (TS23, RNA in situ) PMID:21267068
- Rbbp7: (TS23, RNA in situ) PMID:21267068
- Htr1a: (TS20, RNA in situ) PMID:18499474
- D130060J02Rik: (TS23, RNA in situ) PMID:21267068
- Cbx1: (TS23, RNA in situ) PMID:21267068
- Thap11: (TS23, RNA in situ) PMID:21267068
- Sdf2l1: (TS23, RNA in situ) PMID:21267068
- 2900092D14Rik (RIKEN cDNA 2900092D14 gene): (TS23, RNA in situ) PMID:21267068
- Ecm2: (TS23, RNA in situ) PMID:21267068
- Dll1: (TS23, RNA in situ) PMID:21267068; (TS20, RNA in situ) PMID:15927725
- Mis18bp1: (TS23, RNA in situ) PMID:21267068
- Gli3: (TS23, RNA in situ) PMID:21267068; (TS22, RNA in situ) PMID:8387379
- Slitrk2: (TS23, RNA in situ) PMID:21267068
- Yes1 (YES proto-oncogene 1, Src family tyrosine kinase): (TS20, immunohistochemistry)
- Zfp36l1: (TS23, RNA in situ) PMID:21267068
- Chaf1b (chromatin assembly factor 1, subunit B): (TS23, RNA in situ) PMID:21267068
- Add3: (TS23, RNA in situ) PMID:21267068
- Foxn4: (TS23, RNA in situ) PMID:21267068
- Scd3: (TS23, RNA in situ) PMID:21267068
- Tal1: (TS19, RNA in situ) PMID:37298722
- H1f5: (TS23, RNA in situ) PMID:21267068
- Rnaseh2b: (TS23, RNA in situ) PMID:21267068
- Kif23: (TS23, RNA in situ) PMID:21267068
- Neurod1: (TS23, RNA in situ) PMID:21267068
- Wwox (WW domain-containing oxidoreductase): (TS25, immunohistochemistry) PMID:15026124
- Tmem138: (TS23, RNA in situ) PMID:21267068
- Phlpp1: (TS23, RNA in situ) PMID:21267068
- Ung: (TS23, RNA in situ) PMID:21267068
- Dhcr24: (TS23, RNA in situ) PMID:21267068
- Rarb: (TS20, immunohistochemistry) PMID:8174226
- Arhgap11a: (TS23, RNA in situ) PMID:21267068
- 2310022B05Rik: (TS23, RNA in situ) PMID:21267068
- Sox13: (TS20, immunohistochemistry) PMID:15896852
- Tmem47: (TS23, RNA in situ) PMID:21267068
- Hacl1 (2-hydroxyacyl-CoA lyase 1): (TS23, RNA in situ) PMID:21267068
- A130088B03Rik: (TS23, RNA in situ) PMID:21267068
- Tjp1: (TS20, immunohistochemistry) PMID:15927725
- Pard3b: (TS23, RNA in situ) PMID:21267068
- Npc2: (TS23, RNA in situ) PMID:21267068
- Plpp3: (TS23, RNA in situ) PMID:21267068; (TS21, knock-in reporter) PMID:19123136
- Celsr3: (TS25, RNA in situ) PMID:16487141
- Foxb1: (TS23, RNA in situ) PMID:21267068
- Mthfd1: (TS23, RNA in situ) PMID:21267068
- Mir16-1: (TS23, RNA in situ) PMID:21267068
- Lap3: (TS23, RNA in situ) PMID:21267068
- Med25: (TS23, RNA in situ) PMID:21267068
- Lsm5: (TS23, RNA in situ) PMID:21267068
- Scaf11: (TS23, RNA in situ) PMID:21267068
- Lyn: (TS20, immunohistochemistry)
- Arl6ip6: (TS23, RNA in situ) PMID:21267068
- Akna: (TS23, RNA in situ) PMID:21267068
- Muc1 (mucin 1, transmembrane): (TS23, RNA in situ) PMID:21267068
- Recql4 (RecQ protein-like 4): (TS23, RNA in situ) PMID:21267068
- Zim1: (TS23, RNA in situ) PMID:21267068
- Bora: (TS23, RNA in situ) PMID:21267068
- Pgcka1: (TS23, RNA in situ) PMID:21267068
- Cdkn2b: (TS21, immunohistochemistry) PMID:17123792
- Plxdc2: (TS23, RNA in situ) PMID:21267068
- Kat2a: (TS23, RNA in situ) PMID:21267068
- Hycc1: (TS23, RNA in situ) PMID:21267068
- Cops7a (COP9 signalosome subunit 7A): (TS23, RNA in situ) PMID:21267068
- Bicd2: (TS23, RNA in situ) PMID:21267068
- Tead2: (TS23, RNA in situ) PMID:21267068
- Clspn: (TS23, RNA in situ) PMID:21267068
- Mybbp1a: (TS23, RNA in situ) PMID:21267068
- Snx5: (TS23, RNA in situ) PMID:21267068
- Lamp1: (TS23, RNA in situ) PMID:21267068
- Phf21a: (TS22, RNA in situ) PMID:22770980; (TS21, RNA in situ) PMID:22770980
- Mrps27: (TS23, RNA in situ) PMID:21267068
- Slbp: (TS23, RNA in situ) PMID:21267068
- Nkx6-1: (TS20, immunohistochemistry) PMID:19298856; (TS17, immunohistochemistry) PMID:19298856; 2 more
- Cnot9 (CCR4-NOT transcription complex, subunit 9): (TS23, RNA in situ) PMID:21267068
- Heatr1: (TS23, RNA in situ) PMID:21267068
- H1f3: (TS23, RNA in situ) PMID:21267068
- Erh: (TS23, RNA in situ) PMID:21267068
- Galnt16: (TS23, RNA in situ) PMID:21267068
- Rcc2: (TS23, RNA in situ) PMID:21267068
- Lrig1 (leucine-rich repeats and immunoglobulin-like domains 1): (TS17, RNA in situ) PMID:18848646; (TS22, RNA in situ) PMID:26651291
- Per2: (TS23, RNA in situ) PMID:21267068
- Rrp8: (TS23, RNA in situ) PMID:21267068
- Isg20l2: (TS23, RNA in situ) PMID:21267068
- Ctso: (TS23, RNA in situ) PMID:21267068
- Cacnb2: (TS23, RNA in situ) PMID:21267068
- Mybl2: (TS23, RNA in situ) PMID:21267068
- Csf1r: (TS20, RNA in situ) PMID:10381505
- Egfr: (TS23, RNA in situ) PMID:21267068
- Firre: (TS23, RNA in situ) PMID:21267068
- Jam3: (TS23, RNA in situ) PMID:21267068
- Ezr: (TS23, RNA in situ) PMID:21267068
- Slc4a2: (TS23, RNA in situ) PMID:21267068
- Hmga2: (TS23, RNA in situ) PMID:21267068
- Insm1: (TS23, RNA in situ) PMID:21267068
- Smc4: (TS23, RNA in situ) PMID:21267068
- Fgf8: (TS23, RNA in situ) PMID:21267068; (TS22, RNA in situ) PMID:7583127
- Pou3f3: (TS23, RNA in situ) PMID:21267068
- Trmt6: (TS23, RNA in situ) PMID:21267068
- Adk: (TS23, RNA in situ) PMID:21267068
- Pea15b-ps: (TS23, RNA in situ) PMID:21267068
- Rhno1: (TS23, RNA in situ) PMID:21267068
- Dhx9: (TS23, RNA in situ) PMID:21267068
- Gm382: (TS23, RNA in situ) PMID:21267068
- Itch: (TS22, RNA in situ) PMID:23106268
- Aqp4: (TS23, RNA in situ) PMID:21267068
- Cxcr4 (C-X-C motif chemokine receptor 4): (TS23, RNA in situ) PMID:21267068
- Cdin1: (TS23, RNA in situ) PMID:21267068
- Sod2: (TS23, RNA in situ) PMID:21267068
- 2310033P09Rik: (TS23, RNA in situ) PMID:21267068
- Ak2: (TS23, RNA in situ) PMID:21267068
- Neo1: (TS22, immunohistochemistry) PMID:17604699; (TS21, RNA in situ) PMID:9441666; 1 more

Structure: midbrain ventricular layer
Identifier: EMAPA:16979
Parent terms: is a brain ventricular layer; part of midbrain lateral wall
